ANTIMYCIN A
Homo sapiens, Probes & Drugs

Targets (15):
- ALDH1A1 (aldehyde dehydrogenase 1 family member A1): biochemical pActivity 4.4
- MAPT (microtubule associated protein tau): biochemical pActivity 4.9
- SDHA (succinate dehydrogenase complex flavoprotein subunit A): biochemical pActivity 8.7
- SDHC (succinate dehydrogenase complex subunit C): biochemical pActivity 8.7
- HSD17B10 (hydroxysteroid 17-beta dehydrogenase 10): biochemical pActivity 4.5
- SLCO1B1 (solute carrier organic anion transporter family member 1B1): cellular pActivity 5.66
- CYP3A4 (cytochrome P450 family 3 subfamily A member 4): biochemical pActivity 5.2
- MEN1 (menin 1): biochemical pActivity 4.85
- MAPK1 (mitogen-activated protein kinase 1): biochemical pActivity 5.84
- SLCO1B3 (solute carrier organic anion transporter family member 1B3): cellular pActivity 5.42
- ABCB11 (ATP binding cassette subfamily B member 11): biochemical pActivity 4.35; cellular pActivity 4.22
- RORC (RAR related orphan receptor C): biochemical pActivity 4.35
- KMT2A (lysine methyltransferase 2A): biochemical pActivity 4.85
- HPGD (15-hydroxyprostaglandin dehydrogenase): biochemical pActivity 4.45
- KDM4E (lysine demethylase 4E): biochemical pActivity 4.9
